# MP_KIDNEY_ATROPHY

Organism: Mus musculus
Source: MSigDB 2026.2.Mm, Mammalian Phenotype Ontology

acquired diminution of the size of the kidney associated with wasting as from death and reabsorption of cells, diminished cellular proliferation, decreased cellular volume, pressure, ischemia, malnutrition, reduced function or malfunction, or hormonal changes

Members (54):
Ptgis, C1galt1, Aqp2, Slc7a7, G6pc1, Ace, Aprt, Slc2a9, Dcn, Fan1, Col4a5, Cd2ap, Hspa5, Tmem218, Slc4a4, Uox, Adamts1, Vamp8, Cd151, Mxi1, Col4a3, Mocos, Gpc3, Cdk10, Pja2,
Tcf21, Hspa4l, Gt(ROSA)26Sor, Ptgs2, Slc4a1, Ren1, Glis2, Magi2, Cd1d1, Pdss2, Dkc1, Agt, Col4a4, Ovol1, Grhpr, Slc3a1, Sall1, Mitf, Aga, Wwtr1, Rrm2b, Ret, Efemp1, Nfat5, Upk1a,
Lgmn, Bmp4, Lrrk2, Golm1

Exact source: MP:0004970
